# RAVE complex

Organism: Danio rerio
Source: Gene Ontology annotations
Aspect: cellular component
Evidence codes: IBA biological aspect of ancestor

A multisubunit complex that in Saccharomyces is composed of three subunits, Rav1p, Rav2p and Skp1p. Acts transiently to catalyze assembly of cytoplasmic V1, with membrane embedded V0 to form the V-ATPase holoenzyme.

Genes annotated directly (1):
- rogdi (rogdi atypical leucine zipper): part of, IBA

Identifier: GO:0043291
Parent terms: is a protein-containing complex; part of cytoplasm
